Organism: Homo sapiens
Source: Harmonizome dataset TISSUES Text-mining Tissue Protein Expression Evidence Scores
Set type: tissue
Association: protein-tissue associations from automated text-mining of biomedical literature
Measurement: association by text-mining

Genes (469):
NPS, HOXD13, RET, HOXA13, GRHL3, MYO1D, EDNRB, SHH, SOX10, EDN3, MNX1, CHGA, TBCEL, GDNF, CDX4, UTP15, PPY, PYY, CCK, SST, FOXD4, KLHL12, SOX17, BMP4, CDX2,
PHEX, GLI2, GAST, ZKSCAN3, GCG, OTUB2, GBP3, PHACTR4, CSGALNACT2, MTHFD1L, MEN1, B3GAT1, HIVEP2, RASGEF1A, GALNT12, AEBP2, CYP26A1, HOXA9, SLC17A1, ARTN, IGSF9, NRTN, TBX20, ZIC3, CDX1,
TMEM38A, GLI3, ENO2, GSC2, HNMT, CALCA, GPHB5, TIPRL, CSN1S1, HOXA4, GANC, CHST15, WNT1, HOXA11, TMEM131, AANAT, FOXF1, WNT5A, GUSB, PTCH1, RARB, FOXM1, COLQ, HOXB7, SYP,
SMC2, ASB2, INS, MIXL1, OTUB1, TXNDC17, MGAM, EED, GPHA2, NOVA1, GRHL2, TYR, SLC15A1, TAC1, PTF1A, MAPK11, HOXB1, HOXB6, GRHPR, SVIL, GFRA2, FOXF2, DDX24, WNT3A, MECOM,
KLF7, CRH, KLF6, NQO1, ABCC9, PCSK5, FOXA2, SSPN, KLF1, SSTR2, B4GALNT2, PLGLB1, NANOS3, LAP3, FOXL1, DACT1, FAM3B, MOCS2, NKX2-1, SEMA3A, SLC6A20, QRSL1, LGALS4, FOXD3, HOXD12,
SLC38A5, AKAP5, INTU, TNC, IHH, VIP, ATL1, INF2, GATA4, NOTCH1, SLC51A, SLC5A1, SERPINB3, PROK2, FGF4, STAB2, MLH1, ELOVL5, OSR2, TNK2, MATK, GPR148, SSTR5, AMOT, SLC16A4,
SV2B, ALPG, ALPL, ALPP, DLL3, ACP3, HLX, IRX6, FOXD2, POU3F3, SSTR1, NPY, GYPA, SPON1, TSPAN1, AQP1, BBS1, MLN, MYO5B, MAP4K4, EGFR, HSD11B2, DNAH8, MSH2, FOXH1,
JAG2, WNT8B, KDM6B, SCRT1, SLC39A8, HTR3A, SMURF2, PDGFRA, ATP1A4, CWC15, RPGRIP1L, ELOVL2, PALS1, APOLD1, GHRL, MBOAT4, KRAS, CXXC5, RYK, SH3GL2, SCNN1G, GDF11, NR6A1, KIF23, IRX3,
BMP2, SLC26A3, DLX6, HOXB13, ANPEP, LCT, NRAS, CASR, GFAP, ATP5PF, PSPN, MPO, SLC2A8, BMP8B, NR3C2, CPB1, SLC45A2, DDX4, HDGF, RABEP2, CTNS, DVL2, SDCBP, KHDRBS3, LHX1,
MUC2, TRPM6, KCNMA1, SMURF1, ART1, CLTC, SMO, KITLG, STX2, KRT20, GAL, RARG, SPG7, ESCO2, SCNN1A, TRPV1, HRAS, SLC2A12, ATP1A1, BMP7, CRYZ, LST1, PIGY, KCNQ1, CFTR,
ASCL1, PER1, GATA5, ATP6V0A1, LGMN, TP53, KCNE3, CD53, WNT6, DNASE2, OTP, DPP7, ATP11A, PGLYRP1, KCNN4, ACE, CHMP2A, MSH6, CHAT, PRAC1, NR3C1, CALB1, SGK1, CALB2, TACR1,
TACR2, CALM3, CALM2, APC, CALM1, NTS, GSG1L, GRP, TACR3, GPX2, TRPA1, EIF3CL, GUCY2C, ELAVL3, AQP8, SLC4A4, CRHR2, PCNA, SLC16A1, IL1B, NPR1, FFAR2, MSMP, NEDD4L, PMS2,
NEDD4, NPSR1, ZG16, EIF3C, KNG1, TRPC7, RD3, CDKN2A, REEP5, MUTYH, PNOC, STOM, SCNN1B, PLEK2, XPO6, ATG10, SEMA5A, MUC5B, TNF, MYCL, TFF3, AQP3, PKNOX2, NPVF, PIK3CA,
GPR65, PIK3R4, ODC1, TIPIN, FOS, FXYD3, PRAMEF10, KCNRG, PTGS2, RNASEH2A, SLC10A2, IRGM, ATG14, ULK2, RAB7A, BTAF1, ANO7L1, SLC8A2, ZNF135, MIR215, RAD54B, ACHE, FXYD1, UNC5D, SIM2,
WDR76, PDYN, TH, DCLK1, SLC26A6, ALB, TRPM8, ATP4A, AQP2, UBE2S, SLC18A3, RRBP1, PRSS8, SAR1B, CLDN19, F2RL1, NOS2, PDHX, GSTA3, GSTA4, GSTA2, PER3, GSTA1, CRHR1, LGR5,
MLNR, P2RX3, UVRAG, RBCK1, CLDN3, TPD52L1, P2RX2, MSH3, NUP88, UCN2, ANGPT4, WNT10A, C1GALT1, STX1B, SORBS2, TBXAS1, MUC6, OCLN, FUT2, H1-10, MUC1, CRYGD, NTSR2, CLDN4, BIN2,
MAGEA1, REG3G, CLDN1, PSENEN, MUC4, TRPV2, CLDN7, GABBR1, FABP1, FMN2, NPFFR1, P2RY2, TRIM44, CLCA1, GLB1, CYP27B1, MLH3, GSTT4, GSTT1, DPP4, SACS, PAOX, PER2, IER3, DFFA,
SH3PXD2B, GSTP1, USP2, NMB, HES7, NPTXR, CD4, SEL1L, P2RY1, CLDN8, RB1CC1, DECR1, WT1, MYOF, GABARAPL1, DOK1, CYP7A1, PRKG2, STK3, AURKA, OPRM1, PLAA, MUC13, SLC25A4, ADCYAP1,
PPP1R14A, MTHFR, NDUFA5, DLST, CNR1, PLA2G1B, NOD2, GJC2, CFAP74, MIR137, BDNF, TIMP3, ECE2, MMP2, GPX1, TLR4, SLC5A8, CLCN2, FUCA1

Set: hindgut
The caudal portion of the embryonic alimentary canal in vertebrates. (BRENDA Tissue and Enzyme Source Ontology, BTO_0000510)
